Organism: Mus musculus
Source: PanglaoDB
Organ: Brain
Germ layer: Ectoderm

Canonical markers (8):
Dbh Th Slc12a7 Slc18a2 Syt1 Npff Ddc Pnmt

Cell type: Adrenergic neurons
